Organism: Homo sapiens
Source: HGNC gene groups

Members (3):
- CAV1 (caveolin 1)
- CAV2 (caveolin 2)
- CAV3 (caveolin 3)

Gene group: Caveolins (CAV)
References: PMID:28641181.
Identifier: HGNC group 1942
